GO term: G protein-coupled photoreceptor activity
Species: Xenopus laevis
Database: Gene Ontology annotations
Description: Combining with incidental electromagnetic radiation, particularly visible light, and transmitting the signal across the membrane by activating an associated G-protein; promotes the exchange of GDP for GTP on the alpha subunit of a heterotrimeric G-protein complex.
Identifier: GO:0008020
Synonyms: G protein coupled photoreceptor activity; G-protein coupled photoreceptor activity; photoreceptor activity, G-protein coupled
Parent terms: is a G protein-coupled receptor activity; is a photoreceptor activity
Aspect: molecular function
Evidence codes: ISS sequence or structural similarity

Genes annotated directly (1):
- rho.2.L (rhodopsin, gene 2 L homeolog): enables, ISS
